# cellular response to hydrogen sulfide

Organism: Mus musculus
Source: Gene Ontology annotations
Aspect: biological process
Evidence codes: IEA electronic annotation; ISO sequence orthology

Any process that results in a change in state or activity of a cell (in terms of movement, secretion, enzyme production, gene expression, etc.) as a result of a hydrogen sulfide stimulus.

Genes annotated directly (3):
- Kdr (kinase insert domain protein receptor): involved in, IEA; ISO
- Pink1 (PTEN induced putative kinase 1): involved in, ISO; IEA
- Prkn (parkin RBR E3 ubiquitin protein ligase): involved in, ISO; IEA

Identifier: GO:1904881
Synonyms: cellular response to dihydridosulfur; cellular response to sulfane
Parent terms: is a cellular response to chemical stimulus; is a response to hydrogen sulfide
